Organism: Homo sapiens
Source: Harmonizome dataset Allen Brain Atlas Adult Human Brain Tissue Gene Expression Profiles
Set type: tissue
Association: gene-tissue associations by differential expression of gene across tissues
Measurement: gene expression by microarray

High expression (1641):
RALBP1, LCK, TIMM29, ITIH3, CHRND, CETN4P, DMC1, OR10P1, CHIT1, SPC24, SPRY3, GATA4, ALPP, AFAP1-AS1, KRT8P45, HID1, CXCL11, C2orf66, M1AP, PCDHB11, IPO7, SPIRE1, NHLH1, RNF38, HYCC2,
LOC100130811, DUXAP10, EVC, AKR1E2, FERRY3, NGRN, HAPSTR1, TNFSF13B, STX1B, OTOGL, PHLDB2, CRYBG2, TMOD2, AGPAT2, NRXN1, EML6, ODAD1, TNPO2, RNF11, TMLHE, PPM1L, KCNK4, LASP1, PP12613, MSL1,
TCERG1L, WFDC5, YOD1, GOT1L1, MAZ, CD200R1, FAM30A, LARP1B, MIR9-3HG, TBX15, MAPK8, RPRD1A, SATL1, RLIG1, BRAF, ALKBH8, TTLL13, KCNMB3, DUX4L15, PCDHB17P, FEM1B, FAM20B, GCNT4, BTBD1, NNT,
LOC100128816, SORCS2, LINC00663, TNFRSF4, ADRA2B, MAN1A2, BMS1P12, MB, RBBP8NL, CRPPA, FLJ45513, ZSCAN5B, FAAP24, LDAH, MYBPC1, AKAP10, TAF4B, FBXO11, MCMDC2, NAA30, ADTRP, FOXN1, ZNF711, CACNA1D, GRHL1,
IPO5, CYTH3, OR2T4, ZNF81, VPS36, FAM151A, ATXN1, OR2M4, R3HDM2, OR2T5, GOPC, SERAC1, LRP11, C16orf54, ZFYVE9, NANOS3, MAGEE1, ZBTB21, WNT3A, SLC22A10, SATB1, RGPD4, GNB1, UPF2, ATRN,
HS6ST1, HPD, OR2M1P, CYP2F1, NAA50, LDB1, ZDHHC5, SLC25A51P1, FFAR2, FAM114A2, TNNI2, HHIPL1, FBRSL1, OR2A5, APP, PIK3CB, MKI67, PTCHD4, ANAPC1P1, C12orf42, HECTD2, PFDN6, SLAMF7, HDGFL3, VPS37C,
VCX3A, DYRK1A, GATB, CHRNA9, PIK3R1, DYNLT2, CRIPT, RTL1, SOST, ATP9A, C16orf46, PHLPP2, ZNF221, PF4, RCSD1, NOP9, AURKC, ZNF768, HIVEP3, C8orf48, IP6K1, APOA5, SEPTIN11, DUSP6, EIF4G3,
FKBP8, LINC00689, TLCD1, ATG16L1, ZNF41, ZNF37BP, FKBP10, MAPK9, RGR, RASGRF1, ARG1, NKRF, SULT4A1, MPC2, ZNF239, RNF19B, SYT13, AKAP7, LRRC4B, ITSN1, EGR1, METTL2A, BRI3BP, BCAP29, LRRK2,
LRFN5, RBM33, SKIL, PPP2R5E, GCGR, HGD, SGTB, HDIP1, TEX47, CCDC157, SLC3A1, TMEM63B, ZCCHC10, HIVEP1, ERBB4, REXO4, OTUD7A, ARHGAP26, FTCD, FMN1, LIN54, DUSP7, SNAP91, PCDH7, CCER2,
NYAP1, PCDHB9, HDAC5, NDUFA5, HROB, KCNB2, LTB, C16orf90, GRIN3A, VSTM2A, XPO7, ANAPC1, WIZ, ATF2, IL1RAPL2, PJA2, TMOD4, LSM11, IL17C, IDUA, CCSAP, MANSC1, SYT7, SH3BP5L, CT47B1,
LRRC2, ADAMTS10, CORO6, FBXO41, ADNP2, TMEM200C, INCENP, WDR26, HNRNPH2, WNT8A, VTI1A, SAFB, ZNF513, ELANE, USP9Y, XYLT1, VWC2L, ARRB1, TMEM170B, ZNF444, CES3, MFHAS1, OR2AK2, PBX2, GLT1D1,
NIPAL2, MRPL44, PDE4D, ZNF106, AQP9, PITPNM2, SULT1C2, NF1, SLC13A5, CTAGE15, DCAF4L2, SH2D4A, ALDH1A2, YAF2, FAM25A, ZKSCAN3, ODAM, PRRT3, PTPN14, BMAL2, OSTN, ZNF391, ATP8B1, TLN2, OR2G6,
CHST7, TXNDC16, PODN, ELAVL4, MARK1, TCN1, TINAGL1, HRK, ABCA4, TRNT1, SNHG28, PHF14, ZC2HC1C, FOXD4L3, TTLL10, API5, RASA1, LSM14B, PCDHB8, TMEM169, ACACA, CYP4Z2P, GTF2H1, RBBP5, ZFP69B,
ZNF598, ZNF425, LARP1BP1, GNAQ, ZNF780B, FIP1L1, ZNF317, TMEM183A, SUPT3H, OR13C2, TDRD5, RAP2C, DKK2, GBP6, DPY19L2P4, SCAF4, PRR14L, DCAF12, MYO5A, SERPINI1, ZNF736, PAH, TM6SF1, RAB38, ZNF445,
IL26, SHANK2, PARP10, SUSD5, EHD2, KCNA2, POMZP3, NOL10, LOC646548, WDR47, NAPB, TACSTD2, ZNF542P, MOCS3, FRMPD4, VPS37D, CBLN4, GRTP1, GVINP1, DDX4, OVGP1, RCVRN, ZNF654, KTN1-AS1, CNOT9,
N4BP2L1, PIP4K2B, TTL, LIN28B, ADRA1A, WDR55, RPE, MGAT5B, ZNF483, ANKRD13C, COL23A1, GLYR1, IREB2, LOC154761, MRPL41, ZBTB24, RFPL3S, SUGP2, PCDHGA9, DLEU7, NRN1, NUMB, MTMR12, CROT, PCDHB6,
TPTE2P6, CYB5D1, DNAAF11, NRSN2, NRCAM, TRIM15, SARS2, NAP1L2, STXBP1, FGFR1OP2, MNT, OR52N4, STXBP5, DAXX, SV2B, OR2L13, HNRNPUL2, NFXL1, LINC01347, PCDHB12, LARS2, GH1, CEP57L1, DCDC2, STEAP2,
SPMIP2, C4orf36, PCDHB14, CABLES1, LOC652276, PDP2, DIRAS2, OR14A16, SCN10A, GPRASP3, CENPL, DNAJC28, MT3, COA8, DCD, PRDM16, ARHGAP11B, FASTKD5, TRIB2, ARMCX4, THRB, TRPV3, E2F3, FAM24A, NUTM2E,
ANKRD30B, TMEM8B, MCF2L2, LCOR, TSLIG2, GJD3, PYDC2, PKNOX2, CD226, SPIC, ZNF708, CCDC158, PPFIA2, GIGYF2, ZFAND5, NPM2, RASA2, LOC100128979, SORCS1, RIMS4, SCML2, LMBRD2, CCDC73, MMP16, LINC00470,
TCF20, LOC728637, ILDR2, HSF2BP, TCHP, KRTAP1-4, PNMA2, MECP2, LOC100287497, ZNF808, FSTL4, USP12, SLC35G1, CEACAM7, LARP4B, MRPS30, TIMM8A, MYRIP, ZNF740, PTPRJ, HGFAC, AVL9, CSRNP3, LRRTM3, COA7,
SCN8A, ZFP3, UBE2V2, MAGEC1, KIAA0513, BCL2L2, NKD2, CSNK1G2, CYP2C8, CFAP58, CS, LOC100131532, NUS1, EGR2, CCDC116, CDC42EP5, GPR20, CT45A3, PIK3AP1, ELOA3P, HACE1, ZC3H14, TMEM68, SYNPO2, TOP1P1,
SLC12A1, SARDH, C7orf57, VCPIP1, ACBD7, OLFM3, ZC3H8, EMX2, WNT7A, FAS, MECOM, CAB39, TEKTL1, MTCL3, GDAP2, RANBP9, ZBTB45, EPB41L4B, ADRB1, LMTK2, UNC93B5, LOC645166, ACIN1, HCG18, DNAJC5,
LKAAEAR1, FAM182A, PLEKHO2, ZNF749, REXO1, OR1L4, BICD2, LOC100131360, KDM2A, ERH, LINC01114, TOP1, DLGAP1, OOEP, SIRPB1, RPS6KA3, MIR663AHG, GJD2, SLC35E1, MAP2, CPLANE2, RBM48, PPP1R9B, ARHGAP11A, EXD2,
ZNF697, MCF2L-AS1, RTKN2, RC3H2, KBTBD8, NLGN2, PHTF2, KIF27, UBQLN4, ZBTB43, MARCHF4, POLDIP2, SDC1, GRIPAP1, WNK2, EAF2, TTLL11, FLJ38668, MAGEA2, CHRNG, SPTBN1, ESS2, SIK2, HDAC9, MAP3K13,
SLC60A2, GATC, TMEM131L, SLITRK2, CMTR1, MCHR2, MED9, ABCC1, ZFR, SCRN1, TNNT2, LINC01120, ALG13, KCNB1, MAD2L1, KLHL11, NUDT9P1, ZFP1, CYRIB, NRSN1, DNAJC11, LOC100129321, BASP1, NADK2, MXD1,
SCMH1, HAUS2, COL5A3, DLG4, TPPP, YY1AP1, NOVA2, LRRN4CL, MIPOL1, CAMSAP2, SLC39A10, CSPG5, ARSB, NAA80, NDUFAF7, MAL2, CCDC71, SDK1, ACTR3BP2, TNR, ZNF780A, PKP3, RIPK1, MYBPC3, PPM1F,
EXOC6, ERC2-IT1, LINC03124, KIF15, CTNND1, MUCL1, CXCL14, APC, FAM78B, TRIM37, ARNT2, IL1RAP, GLMN, TCEAL5, GAS2L2, DENR, INPP4A, AP2B1, SGPP1, KLF7, NLGN4X, CASC15, MKX, GIP, HECW2,
PPP2R5C, ETV6, HECW1, PLA2G4D, THY1, CDKL2, COL4A1, CNTFR, RALB, ERCC6, ZNF17, DIRAS1, RPH3A, AGPAT1, LOC100287728, APOC4, CYP4F35P, HEATR1, GABRB2, ODF2L, NPTN, EVL, DENND1A, CST3, TEKTIP1,
PRKACB, TPK1, NTRK2, PIK3CA, B4GALNT3, SLC30A5, POMK, OSBPL7, MBD1, STAU2, AKAP11, MARK2, DMXL2, ERCC6L2-AS1, MT1H, SYT16, OVOL2, HYLS1, PCDHB10, CBX6, UBE2W, LOC730101, ZNF84, SLC39A9, CHD3,
LSP1, SMAD5-AS1, CLDN10, ZNF277, SPATC1, ENPP5, LRRC8C, KRR1, TMEM150C, SPINK2, PABPC4, GCC2, CGB1, TBC1D10A, FAM185A, RAD18, RASSF5, MRPS17, CNST, NUP50, ACER2, PTGS2, EMILIN3, RALYL, WDR5,
ZNF558, IDS, STARD13, CSTF2T, SDHAF4, MTFMT, ARL5B, OR1F2P, RLN2, HFE, ARPC5L, TACC2, TRIO, TFRC, KCNIP4, KDM1A, RHOJ, VPS50, SLC45A4, DDI2, FAM124B, MUC20, YLPM1, RHOT1, SLC7A2,
CRYGN, CCNT1, SAPCD2, CYRIA, SIK1, SLC25A16, CDKL1, CNOT12, UBAP2L, ARHGAP25, NOLC1, IRS2, MTNAP1, UBXN10, METTL21A, TCEAL8, CEP43, MIR1915HG, LARS1, CCN4, MAP10, C9orf153, LOC400553, SYN2, FOCAD,
CLPX, APOBEC3D, FAM157A, YWHAH-AS1, DOK2, CD47, FYTTD1, CCDC14, PNMA8A, ZNF469, ITIH4, SRPX2, HCN1, KIRREL3, CHIC1, HIVEP2, LOC100129831, ADGRL2, BAALC, MIDN, ZNF570, ALDH8A1, FLJ22184, SUDS3, SYNGAP1,
ADAR, MYSM1, FAM9B, EEIG2, BMPER, RNF6, NEK2, PHF7, EXOSC3, ADD2, MCCC1, STK40, CLASP2, LRFN1, PPP3CB, KPRP, SELE, ZNF257, ETV4, SLC12A5, DCPH1, DCUN1D1, UCHL5, MAN1A1, PDK3,
ZNF382, CEACAM4, FAM149A, TAF13, JAZF1, GGA3, NUAK1, PAIP1, TOGARAM1, JCAD, FER, FLJ45079, MRPL42P5, ARFGEF2, LOC729603, ARL15, CTTNBP2NL, GOLGA6L1, NR2C2, SYN1, CCL16, SLC24A4, ALOX12P2, PCDHB5, YTHDF3,
ANO5, BMS1, ZNF286A, PRCC, PLEKHF2, LYSMD1, TMEM232, KRT222, RARB, ZNF252P, IKZF4, ZNF658, GPATCH2L, SPATS2, TSNAX, CLSPN, BSN, ANK2, ATXN3L, FBXL2, C1RL, VIP, MAPK4, SPRED1, ARGLU1,
TADA1, METTL27, ASAP1, TBX3, PCDHB16, BTC, HTR3B, ASTN1, ZNF181, TUT7, HERC4, GABRG2, KIF4A, KLHL14, SPANXB1, ZFAT, KCNK2, CLVS1, CACNA1I, SLC6A1, FKBP11, GDPGP1, RAX, EFL1, WASL,
MFN1, CACNB1, TMPRSS3, C4orf50, NAT16, ATP2B2, SMG1P5, LINC03042, VPS39, ADRA1B, ZNF417, HIGD2B, MBL1P, COBL, GRIK4, PITPNM3, CHPT1, CNTN5, KCNA6, GTF2H3, GORAB, CEP152, ELAVL1, FZD3, YWHAH,
NPFFR1, SLC25A30, BICC1, L3MBTL4, ZNF71, SKP2, OPA1, SPATA31C1, PPP4R2, DES, MARCHF6, ICA1, LOC389831, PHYH, THSD7A, PRR12, RNF175, SPATS1, BTNL8, ZBTB7C, UBALD2, MSL3, PHF24, TSC22D1, ADAM32,
ATL1, KLHDC7B, ACSS3, PCDHB13, CDK5R1, C5AR1, MED21, MMP23A, ZNF717, TUBA4B, MRPL3, OR10G3, NUP93, CREBRF, PEX12, DSCAM, LOC729887, MTRFR, SLC1A2, TMEM213, L1CAM, GLYATL2, NCEH1, DYRK1B, LOC728485,
FLJ33534, ACSL6, SLC1A3, LRCOL1, TTC14, CHL1, ZNF202, SLC25A52, PFN2, LINC01547, RASGRF2, PCDHB7, PPP1R12A, VGLL4, PCDHB4, PAK6, ARHGEF3, MOB4, NR3C2, KCNT1, H2AB1, NXPH2, GMCL2, VPS13A, NUFIP1,
MSX1, TCEAL2, C6orf120, SLC26A5, RAB11FIP2, CEP19, TCERG1, TIPRL, TNFAIP1, KIAA1549, TADA3, MINDY4, SNTG1, CEP290, CERS6, DTX4, NPHS1, PYGO2, MAP3K1, ASB2, LOC100131826, TSPAN16, TMEM160, GDAP1, UBXN2B,
SYT1, DNAL1, SH3RF3, KYAT3, CDRT4, UNC5D, TKTL1, FAM162B, SREK1, PNRC2, EOGT, PDE7B, WDR4, TRAF3, ANP32CP, VIRMA, ATP6AP2, AGMAT, KCNS2, PTGR3, KCNH7, IL27RA, INSL3, SGIP1, DNAAF3,
NUDT3, CDC42BPB, ZBTB4, SEMA6B, LONRF2, PTPRS, KRTAP4-8, MSANTD4, APOBR, ATXN10, PEX26, PACRGL, BBS7, OLA1, ADAM20, OCLN, ATXN7L1, ZNF233, CAMK2N1, CNKSR2, STAT6, ZNF594, CRTAP, ARHGAP39, NPAS2,
OVOL3, RAB11FIP3, RPA4, A4GALT, MGAT3, PDZD4, ARHGAP35, NCKAP1, CLIP3, TBC1D24, GRIK3, PANK3, ATF7IP2, ZNF8, GSPT1, MTA3, ALPL, ATP2A2, RAB2A, TNFRSF11A, SLC19A4P, MED15, KSR1, FOXP4, DMD,
ZNF701, COASY, USP46-DT, BRAP, NDFIP1, JMY, RCOR2, MAFG, PLXNA1, BBS12, FREM2, TXLNB, TNIP3, LRP8, H4C6, COL24A1, LINC00471, DKFZp434L192, KY, LGALS13, ATRX, WDPCP, RAB6B, ABLIM2, CT45A6,
NOTCH2NLA, LINC00937, CLIC2, CACNG7, GPR45, CHRNB1, SF3B4, CLDN12, ZNF731P, PSG3, FOXK2, STPG2, CSNK2A1, HNMT, SLC39A12, ZNF23, MTMR9, PIP5K1A, MICALL2, WDR17, LUC7L, ADAMTS13, HRH2, PANX1, CRIM1,
CCDC85A, SIRPD, DCAF8L1, LOC728613, PCARE, SMS, HS6ST3, OR1N2, PDS5B, PALS2, PGCKA1, ZEB1, METTL15, LZTFL1, PRKG2, SNX20, AGAP2, ZFAND1, PRELID3A, H2AB2, PIAS2, B3GALT1, HOXA7, CNTNAP2, AREG,
AIRIM, JPH1, TRAPPC6B, PLRG1, SERPINI2, PLPPR5, PMS2P5, GRXCR2, SLC17A3, OPHN1, OSBPL3, PPP2R2C, AKT3, SAMD15, ZC3H7B, ANO8, RIF1, C6orf132, MTHFD1, SH3RF2, P2RX5, PCDH1, NLGN4Y, TDRD1, DR1,
ZNRF1, ZMYM4, COL4A2, GGN, HORMAD1, MYO5B, TNRC6C, COA5, OSBPL10, PRKN, RNPC3, CHM, TBC1D30, ZNF829, CNN1, UBR7, MAGEA5P, NSF, PCYOX1L, PUM2, PMS2P1, RASA3, PRR5-ARHGAP8, MTHFR, KDM5D,
TTC3, ZNF260, ACVR2A, TBR1, CELF3, CDC6, TMEM132C, GRPR, HDGFL1, GLRB, UBP1, OR2L3, CEMIP, ARHGEF25, VSTM5, KCNJ8, LOC100289350, GPR174, DZIP1, MAP3K10, ETS1, STIMATE, PNMA1, CYP2C18, ZCWPW2,
ZNF585B, LBX1, PUM3, SCAMP5, VMO1, CCDC184, MAP4K3, BTBD9, OPCML, MYO1B, GTF2IP1, GASK1B, ACVR1B, F3, RUNX3, GHRLOS, CELF2, SHOC2, PPP1R12B, VEZT, DYRK2, ADGRG6, METAP1, C1orf21, CSAG4,
BTBD8, CIB2, MRAS, MERTK, POM121L8P, OR5B21, WDR82, RPL38, ZNF101, TLK1, CYB5B, FBXL17, BBOF1, QTMAN, FARP1, AUTS2, ASPDH, CC2D2A, KCNQ4, TAT, RNF19A, FBXO34, ZNF214, PTPRE, RDH16,
KRAS, DNAJC14, MISO1, SUN5, TMIE, ALDH1L2, HIC2, NEK11, SLC22A25, XIRP2, BARX2, PPP2CA, ADORA2B, DRD3, EFR3B, OTX1, GUF1, AAGAB, SLC25A48, SLMAP, PTCD2, GRIN1, STRBP, HRH1, OXR1,
DGKI, GRIN2A, THEMIS, RAPGEFL1, PINX1, PRDM8, BLTP3A, FAM161B, EDNRA, LGALS8, ABCC12, RLBP1, SDCCAG8, LMOD2, SLFNL1, GOLGA8EP, RAB11FIP1, UBE2D1, TCL1A, CHMP4B, CRACR2A, KIDINS220, NPM3, ARMCX1, GRM5,
TBC1D17, SLITRK5, AAK1, RAPH1, SPMAP2, RHOBTB3, PAPLN, MTCP1, TYW2, ANKDD1A, FMN2, PRKCA, NLK, UBQLNL, PACS1, NALF1, TMPRSS9, ZYX, JPH3, CBL, BIN2, HMGA1, DDX3X, MYL11, MEX3C,
DNAJC5G, PRKDC, STARD4, SUMO1, CCL1, CHLSN, HMGB3P30, LOC81691, CCDC9, BRPF3, LRRTM2, GABRB3, FILIP1L, KHSRP, DYNC2LI1, PIGB, LOC100294033, MC5R, PPP1R3G, UBQLN1, ATF6, RBFOX1, ADGRB1, KRTAP19-1, LINC01249,
STAT5B, FZD8, TRAF6, CDH20, RNPS1P1, ARHGAP44, OR5A1, TAF11, PAK1, LINC02907, ID2, KLF12, FBXO3, SLC4A10, CMTM4, TLK2, SYNJ1, ODAD3, PHAX, C19orf53, ATE1, BIRC6, TNNC1, NPBWR2, GUCY1B1,
CRMA, MAPRE2, TAOK1, RAPGEF4, CHML, GRAP, SHANK1, PCDHGB2, ARHGAP42, TSPYL4, EBAG9, SNAP25, HPSE, ATP6V0A1, SYCP3, NOS1AP, RFX3, USP10, HNRNPLL, GALR1, RAP2B, EIF1AX, MCCD1, ZNF70, ZSCAN21,
ZMYND11, MAPK8IP3, GPRASP2, RANBP3L, XRCC6P5, NETO2, CNTN4, TMEFF1, TPTE, ARIH1, ZNF510, ACSS1, PPM1K, RASSF3, ITSN2, USP46, SEMA5B, CFAP96, ADO, DCX, MEF2A, PRTN3, LIMK1, LDB2, COL11A1,
DPY19L2P3, PTPN4, LINC00997, FGD3, LRTM2, ZNF436, TESPA1, TAB3, HOMER2, EFHB, RYR2, CBX8, FBXL18, RGS7, CNTN1, NDUFAF6, TCTN2, LRRC61, R3HDM4, CDHR5, ALOX15, FAM117B, LRRN3, ING5, EGR3,
FOXF2, POU3F1, ST6GAL2, CORO2B, EDN1, FBXW11, MRE11, ABCC9, FGF18, NR2F1, CSNK1D, LDLRAD2, ZRANB3, SCAI, PDP1, ATAD1, JAKMIP3, KAZALD1, VSTM2L, ZNF91, MTX3, WIPF3, KBTBD11, CCDC30, ARID1B,
VN1R2, TSPAN5, CCNT2, STS, CFAP418, NEGR1, KCNQ3, FXYD2, MAP2K4, TAF8, PCDHA3, CPLANE1, ALG2, CD177, ST7-OT3, FAM120A, LINC01556, GUCY1A2, ALDH1L1, CADPS, EIF4E3, PLIN5, PML, ERCC8, AHDC1,
SPATA9, KLF8, PEX14, E2F2, ZCCHC3, SLC6A10P, PLA2G5, DGKZ, RIMS1, TPX2, NTN4, CMTM8, TMEM207, DDX10P2, ADGRF5P1, ALDH3A1, SIRPG, LOC727799, LOC440792, ST8SIA3, JOSD1, PLEKHG7, LRFN2, NTN5, CDK20,
PIK3R2, PLCB1, SLC18B1, PKP1, GP1BB, MRPS10, GRM7, HS2ST1, EGFR, KCTD16, H2BC4, ARL2BP, PLEKHA6, ST6GALNAC2, SLC22A7, KIAA1671, DNAI2, AGPAT3, ELOVL6, LINC02870, RIMS2, WDFY1, CSRNP2, GNAZ, IQCJ,
MYH10, FOXO3, PCDHAC2, MRPL1, RXFP3, TBC1D7, FAT3, NUDT4B, LOC200726, HECA, ABR, ZNF460, SLC25A46, TMEM135, REP15, CLINT1

Set: paracentral lobule, posterior part, right, bank of cingulate sulcus
